egg coat
Canis lupus familiaris, Gene Ontology annotations

A specialized extracellular matrix that surrounds the plasma membrane of the ovum of animals. The egg coat provides structural support and can play an essential role in oogenesis, fertilization and early development.

Identifier: GO:0035805
Parent terms: is a specialized extracellular matrix
Aspect: cellular component
Evidence codes: IBA biological aspect of ancestor; IEA electronic annotation; ISS sequence or structural similarity

Genes annotated directly (3):
- ZP2 (zona pellucida glycoprotein 2): is active in, IBA | located in, IEA; ISS
- ZP3 (zona pellucida glycoprotein 3): is active in, IBA | located in, IEA; ISS
- ZP4 (zona pellucida glycoprotein 4): is active in, IBA | located in, IEA
